Organism: Homo sapiens
Source: DisGeNET, curated associations
Class: Sign or Symptom

Associated genes (104):
- CDKL5 (cyclin dependent kinase like 5): score 0.33; CTD; 1 papers
- FOXG1 (forkhead box G1): score 0.31; CTD; 1 papers
- ABAT (4-aminobutyrate aminotransferase): score 0.30; CTD; 1 papers
- ACAT1 (acetyl-CoA acetyltransferase 1): score 0.30; CTD; 1 papers
- ACHE (acetylcholinesterase (Yt blood group)): score 0.30; CTD; 2 papers
- ADCYAP1 (adenylate cyclase activating polypeptide 1): score 0.30; CTD; 1 papers
- ADORA2A (adenosine A2a receptor): score 0.30; CTD; 1 papers
- ADRA1B (adrenoceptor alpha 1B): score 0.30; CTD; 1 papers
- AGT (angiotensinogen): score 0.30; CTD; 1 papers
- ALAD (aminolevulinate dehydratase): score 0.30; CTD; 1 papers
- ALPL (alkaline phosphatase, biomineralization associated): score 0.30; CTD; 2 papers
- APEX1 (apurinic/apyrimidinic endodeoxyribonuclease 1): score 0.30; CTD; 1 papers
- APOE (apolipoprotein E): score 0.30; CTD; 1 papers
- ATP7A (ATPase copper transporting alpha): score 0.30; CTD; 1 papers
- BCHE (butyrylcholinesterase): score 0.30; CTD; 3 papers
- BDNF (brain derived neurotrophic factor): score 0.30; CTD; 3 papers
- CAT (catalase): score 0.30; CTD; 3 papers
- CCK (cholecystokinin): score 0.30; CTD; 1 papers
- CHAT (choline O-acetyltransferase): score 0.30; CTD; 1 papers
- CHRM1 (cholinergic receptor muscarinic 1): score 0.30; CTD; 5 papers
- CHRNA3 (cholinergic receptor nicotinic alpha 3 subunit): score 0.30; CTD; 1 papers
- CHRNA4 (cholinergic receptor nicotinic alpha 4 subunit): score 0.30; CTD; 2 papers
- CHRNA5 (cholinergic receptor nicotinic alpha 5 subunit): score 0.30; CTD; 2 papers
- CHRNA7 (cholinergic receptor nicotinic alpha 7 subunit): score 0.30; CTD; 5 papers
- CHRNB4 (cholinergic receptor nicotinic beta 4 subunit): score 0.30; CTD; 2 papers
- CLU (clusterin): score 0.30; CTD; 1 papers
- ABCC2 (ATP binding cassette subfamily C member 2): score 0.30; CTD; 1 papers
- CNR1 (cannabinoid receptor 1): score 0.30; CTD; 1 papers
- CRH (corticotropin releasing hormone): score 0.30; CTD; 6 papers
- CYP11A1 (cytochrome P450 family 11 subfamily A member 1): score 0.30; CTD; 1 papers
- DRD1 (dopamine receptor D1): score 0.30; CTD; 2 papers
- DRD2 (dopamine receptor D2): score 0.30; CTD; 3 papers
- DRD3 (dopamine receptor D3): score 0.30; CTD; 1 papers
- FAAH (fatty acid amide hydrolase): score 0.30; CTD; 1 papers
- FGF2 (fibroblast growth factor 2): score 0.30; CTD; 1 papers
- FOS (Fos proto-oncogene, AP-1 transcription factor subunit): score 0.30; CTD; 4 papers
- GABRA5 (gamma-aminobutyric acid type A receptor subunit alpha5): score 0.30; CTD; 1 papers
- GAD2 (glutamate decarboxylase 2): score 0.30; CTD; 2 papers
- GAMT (guanidinoacetate N-methyltransferase): score 0.30; CTD; 1 papers
- GNB3 (G protein subunit beta 3): score 0.30; CTD; 1 papers
- GRIA2 (glutamate ionotropic receptor AMPA type subunit 2): score 0.30; GENOMICS_ENGLAND; 1 papers
- GRIK1 (glutamate ionotropic receptor kainate type subunit 1): score 0.30; CTD; 1 papers
- HTR1A (5-hydroxytryptamine receptor 1A): score 0.30; CTD; 3 papers
- HTR1B (5-hydroxytryptamine receptor 1B): score 0.30; CTD; 1 papers
- IDH2 (isocitrate dehydrogenase (NADP(+)) 2): score 0.30; CTD; 1 papers
- IFNB1 (interferon beta 1): score 0.30; CTD; 1 papers
- IL1B (interleukin 1 beta): score 0.30; CTD; 1 papers
- IL6 (interleukin 6): score 0.30; CTD; 1 papers
- IMPA1 (inositol monophosphatase 1): score 0.30; CTD; 1 papers
- INS (insulin): score 0.30; CTD; 2 papers
- KCNA2 (potassium voltage-gated channel subfamily A member 2): score 0.30; CTD; 1 papers
- KCNJ11 (potassium inwardly rectifying channel subfamily J member 11): score 0.30; CTD; 1 papers
- KCNQ2 (potassium voltage-gated channel subfamily Q member 2): score 0.30; CTD; 1 papers
- LEP (leptin): score 0.30; CTD; 1 papers
- LETM1 (leucine zipper and EF-hand containing transmembrane protein 1): score 0.30; CTD; 1 papers
- MECP2 (methyl-CpG binding protein 2): score 0.30; CTD; 1 papers
- MT3 (metallothionein 3): score 0.30; CTD; 1 papers
- NGF (nerve growth factor): score 0.30; CTD; 1 papers
- NGFR (nerve growth factor receptor): score 0.30; CTD; 1 papers
- NOS1 (nitric oxide synthase 1): score 0.30; CTD; 1 papers
- NOS2 (nitric oxide synthase 2): score 0.30; CTD; 1 papers
- NPY (neuropeptide Y): score 0.30; CTD; 3 papers
- OPRK1 (opioid receptor kappa 1): score 0.30; CTD; 2 papers
- OPRM1 (opioid receptor mu 1): score 0.30; CTD; 2 papers
- OXT (oxytocin/neurophysin I prepropeptide): score 0.30; CTD; 6 papers
- PAM (peptidylglycine alpha-amidating monooxygenase): score 0.30; CTD; 1 papers
- PDYN (prodynorphin): score 0.30; CTD; 1 papers
- POLG (DNA polymerase gamma, catalytic subunit): score 0.30; CTD; 2 papers
- POMC (proopiomelanocortin): score 0.30; CTD; 6 papers
- PRKCD (protein kinase C delta): score 0.30; CTD; 1 papers
- PTGS2 (prostaglandin-endoperoxide synthase 2): score 0.30; CTD; 1 papers
- PVALB (parvalbumin): score 0.30; CTD; 1 papers
- REST (RE1 silencing transcription factor): score 0.30; CTD; 1 papers
- SLC1A1 (solute carrier family 1 member 1): score 0.30; CTD; 1 papers
- SLC2A1 (solute carrier family 2 member 1): score 0.30; CTD; 3 papers
- SLC6A1 (solute carrier family 6 member 1): score 0.30; CTD; 1 papers
- SLC6A2 (solute carrier family 6 member 2): score 0.30; CTD; 1 papers
- SLC8A1 (solute carrier family 8 member A1): score 0.30; CTD; 1 papers
- SLC8A3 (solute carrier family 8 member A3): score 0.30; CTD; 1 papers
- SOD2 (superoxide dismutase 2): score 0.30; CTD; 1 papers
- SST (somatostatin): score 0.30; CTD; 3 papers
- SSTR2 (somatostatin receptor 2): score 0.30; CTD; 1 papers
- SYN2 (synapsin II): score 0.30; CTD; 1 papers
- TBCD (tubulin folding cofactor D): score 0.30; CTD; 1 papers
- TCF4 (transcription factor 4): score 0.30; CTD; 1 papers
- TRH (thyrotropin releasing hormone): score 0.30; CTD; 2 papers
- TSC1 (TSC complex subunit 1): score 0.30; CTD; 1 papers
- TSC2 (TSC complex subunit 2): score 0.30; CTD; 2 papers
- SLC30A1 (solute carrier family 30 member 1): score 0.30; CTD; 1 papers
- MPDZ (multiple PDZ domain crumbs cell polarity complex component): score 0.30; CTD; 1 papers
- NRP2 (neuropilin 2): score 0.30; CTD; 1 papers
- SIGMAR1 (sigma receptor chaperone 1): score 0.30; CTD; 1 papers
- PNKP (polynucleotide kinase 3'-phosphatase): score 0.30; CTD; 1 papers
- GHRL (ghrelin and obestatin prepropeptide): score 0.30; CTD; 1 papers
- RBFOX1 (RNA binding fox-1 homolog 1): score 0.30; CTD; 1 papers
- CNNM2 (cyclin and CBS domain divalent metal cation transport mediator 2): score 0.30; CTD; 1 papers
- PLPPR1 (phospholipid phosphatase related 1): score 0.30; CTD; 1 papers
- SLC17A7 (solute carrier family 17 member 7): score 0.30; CTD; 1 papers
- SLC12A5 (solute carrier family 12 member 5): score 0.30; CTD; 1 papers
- MIB1 (MIB E3 ubiquitin protein ligase 1): score 0.30; CTD; 1 papers
- PIGM (phosphatidylinositol glycan anchor biosynthesis class M): score 0.30; CTD; 1 papers
- PIGU (phosphatidylinositol glycan anchor biosynthesis class U): score 0.30; GENOMICS_ENGLAND; 1 papers
- HCN1 (hyperpolarization activated cyclic nucleotide gated potassium channel 1): score 0.30; CTD; 1 papers
- D2HGDH (D-2-hydroxyglutarate dehydrogenase): score 0.30; GENOMICS_ENGLAND; 0 papers

Disease: Myoclonic Seizures
UMLS: C4317123
